mitotic G2 DNA damage checkpoint signaling
Mus musculus, Gene Ontology annotations

A mitotic cell cycle checkpoint that detects and negatively regulates progression through the G2/M transition of the cell cycle in response to DNA damage.

Identifier: GO:0007095
Synonyms: G2/M transition DNA damage checkpoint; mitotic cell cycle G2/M transition DNA damage checkpoint; mitotic G2 DNA damage checkpoint; signal transduction involved in G2 DNA damage checkpoint; signal transduction involved in G2/M transition DNA damage checkpoint; signal transduction involved in mitotic G2 DNA damage checkpoint
Parent terms: is a mitotic DNA damage checkpoint signaling; is a mitotic G2/M transition checkpoint
Aspect: biological process
Evidence codes: IBA biological aspect of ancestor; IDA direct assay; IEA electronic annotation; IMP mutant phenotype; ISO sequence orthology; ISS sequence or structural similarity

Genes annotated directly (20):
- Mbtps1 (membrane-bound transcription factor peptidase, site 1): involved in, IDA PMID:37178686
- Brca1 (breast cancer 1, early onset): involved in, IEA; ISO
- Atm (ataxia telangiectasia mutated): involved in, IEA; ISO; ISO PMID:24550317
- Mbtps2 (membrane-bound transcription factor peptidase, site 2): involved in, IDA PMID:37178686
- Blm (Bloom syndrome, RecQ like helicase): involved in, ISO
- Foxn3 (forkhead box N3): involved in, IEA; ISO
- Ticrr (TOPBP1-interacting checkpoint and replication regulator): involved in, ISS; IBA
- Mre11a (MRE11A homolog A, double strand break repair nuclease): acts upstream of or within, IMP (occurs in fibroblast) PMID:14690604 | involved in, IBA
- Nbn (nibrin): acts upstream of or within, IMP (occurs in fibroblast) PMID:18614044 | involved in, IEA; ISS; IBA; ISO
- Ier3 (immediate early response 3): acts upstream of or within, IMP (occurs in fibroblast) PMID:20467439 | involved in, IBA
- D7Ertd443e (DNA segment, Chr 7, ERATO Doi 443, expressed): involved in, IDA PMID:20154723
- Creb3l1 (cAMP responsive element binding protein 3-like 1): involved in, IDA PMID:37178686
- Syf2 (SYF2 homolog, RNA splicing factor (S. cerevisiae)): acts upstream of or within, IMP PMID:22448250
- Foxo4 (forkhead box O4): acts upstream of or within, IDA PMID:12048180
- Mbd4 (methyl-CpG binding domain protein 4): acts upstream of or within, IMP (occurs in fibroblast) PMID:14614141
- Cdkn1a (cyclin dependent kinase inhibitor 1A): involved in, ISS; ISO; IEA
- Cdc14b (CDC14 cell division cycle 14B): involved in, ISS
- Ccng1 (cyclin G1): involved in, ISO
- Cdk1 (cyclin dependent kinase 1): acts upstream of or within, IDA PMID:12937170 | involved in, IBA
- Topbp1 (topoisomerase (DNA) II binding protein 1): involved in, IBA

Genes annotated directly: involved in, ISS; ISO (4):
Trim39, Brcc3dc, Brcc3, Uimc1

Genes annotated directly: involved in, ISS; IBA; IEA; ISO (5):
- Babam1 (BRISC and BRCA1 A complex member 1)
- Chek1 (checkpoint kinase 1)
- Clspn (claspin)
- Dtl (denticleless E3 ubiquitin protein ligase)
- Mrnip (MRN complex interacting protein)

Genes annotated directly: involved in, ISS; IEA; ISO (12):
- Abraxas1 (BRCA1 A complex subunit)
- Babam2 (BRISC and BRCA1 A complex member 2)
- Brsk1 (BR serine/threonine kinase 1)
- Cdk5rap3 (CDK5 regulatory subunit associated protein 3)
- Donson (downstream neighbor of SON)
- Fzr1 (fizzy and cell division cycle 20 related 1)
- Nop53 (NOP53 ribosome biogenesis factor)
- Plk1 (polo like kinase 1)
- Rint1 (RAD50 interactor 1)
- Taok1 (TAO kinase 1)
- Taok2 (TAO kinase 2)
- Taok3 (TAO kinase 3)
